abolished meiotic recombination double-strand break repair
Schizosaccharomyces pombe, PomBase single-locus phenotype annotations

A cellular process phenotype in which the repair of double-strand breaks formed as part of meiotic recombination does not occur.

Identifier: FYPO:0005140
Synonyms: abolished double-strand break repair during meiotic recombination; abolished double-strand break repair involved in reciprocal meiotic recombination; abolished DSB repair involved in reciprocal meiotic recombination; meiotic recombination double-strand break repair abolished
Parent terms: is a abnormal meiotic recombination double-strand break repair

Genes whose perturbation gives this phenotype (2):
- mre11 (Mre11 nuclease): mre11delta (deletion, gel electrophoresis) PMID:15238514
- rad50 (DNA repair protein Rad50): rad50delta (deletion, gel electrophoresis) PMID:15238514
